GO term: membrane raft
Species: Danio rerio
Database: Gene Ontology annotations
Description: Any of the small (10-200 nm), heterogeneous, highly dynamic, sterol- and sphingolipid-enriched membrane domains that compartmentalize cellular processes. Small rafts can sometimes be stabilized to form larger platforms through protein-protein and protein-lipid interactions.
Identifier: GO:0045121
Synonyms: lipid raft
Parent terms: is a membrane microdomain
Child terms with annotated genes: plasma membrane raft (30)
Aspect: cellular component
Evidence codes: EXP inferred from experiment; IBA biological aspect of ancestor; IEA electronic annotation; ISS sequence or structural similarity

Genes annotated directly (3):
- slc39a6 (solute carrier family 39 member 6): located in, ISS
- si:dkey-70p6.1 (si:dkey-70p6.1): is active in, IBA | located in, IEA
- lypd6 (LY6/PLAUR domain containing 6): located in, EXP PMID:23987510; IEA

Genes annotated directly: located in, ISS; IEA (5):
asah2, emp2, park7, pi4k2a, smurf2

Genes annotated directly: located in, IEA (20):
bcl10, cav1, faim2b, fas, kcnq1.1, kcnq1.2, lamtor1, pag1, pecam1a, plpp1a, plpp3, rtn4rl1a, si:ch211-132f19.7, si:dkey-206f10.1, taok3a, tgfbr2a, tgfbr2b, tgfbr2l, trabd2a, trabd2b

Genes annotated directly: is active in, IBA (5):
cblc, cfap77, cln6a, nfam1, si:ch211-112c15.8

Further genes annotated to more specific terms (23):
- lipeb (lipase E, hormone sensitive type b)
- popdc1 (popeye domain cAMP effector 1)
- adra1aa (adrenoceptor alpha 1Aa)
- scarb1 (scavenger receptor class B, member 1)
- adtrp
- adra1ab (adrenoceptor alpha 1Ab)
- cavin2b (caveolae associated protein 2b)
- smpd2a (sphingomyelin phosphodiesterase 2a)
- adra1ba (adrenoceptor alpha 1Ba)
- htr2ab (5-hydroxytryptamine receptor 2Ab)
- reck (reversion-inducing-cysteine-rich protein with kazal motifs)
- pacsin2 (protein kinase C and casein kinase substrate in neurons 2)
- entpd1 (ectonucleoside triphosphate diphosphohydrolase 1)
- lipea (lipase E, hormone sensitive type a)
- htr2aa (5-hydroxytryptamine receptor 2Aa)
- cav4a (caveolin 4a)
- cavin4a (caveolae associated protein 4a)
- smpd2b (sphingomyelin phosphodiesterase 2b)
- cavin1a (caveolae associated protein 1a)
- flot1a (flotillin 1a)
- adra1d (adrenoceptor alpha 1D)
- cavin2a (caveolae associated protein 2a)
- flot2a (flotillin 2a)
